Relations of Homo sapiens CACNA1I in curated interaction databases, through Pathway Commons

CACNA1I interacts with ALB (IntAct/BioGRID) [PMID 15174051]; CATSPER1 (IntAct) [PMID 16740636]; CATSPER2 (IntAct) [PMID 16740636]; CIT (BioGRID) [PMID 31586073]; KIF14 (BioGRID) [PMID 31586073]; ZRANB1 (BioGRID) [PMID 35944360].